Relations of Homo sapiens SLC8B1 in MSigDB transcription factor motif sets, through Pathway Commons

SLC8B1 has its expression controlled by SP1.